# abnormal sixth pharyngeal arch artery morphology

Organism: Mus musculus (genes given as human orthologs)
Source: Harmonizome dataset MPO Gene-Phenotype Associations
Set type: phenotype
Association: gene-phenotype associations from phenotyping studies of knockout mice
Measurement: association by various assays depending on phenotype

any structural anomaly of the vessels formed within the sixth pair of branchial arches in embryogenesis (Mammalian Phenotype Ontology, MP_0006355)

Genes (12):
CHD7, ECE1, EDNRA, MRTFB, NRP1, PAX3, PITX2, PLXND1, RDH10, TBX1, TBX2, VEGFA

Link: http://www.informatics.jax.org/searches/Phat.cgi?id=MP:0006355
